# hsa-miR-941

Organism: Homo sapiens
Source: Enrichr library TargetScan microRNA 2017
Set type: predicted targets of a microRNA
Resource: http://www.targetscan.org/

Genes (659):
AAK1, AARS2, ABCA9, ABCB5, ABL2, ABLIM2, ACOXL, ACSS1, ACVR2B, ADARB1, ADARB2, ADAT1, ADCY1, ADCY2, ADCYAP1R1, ADGRL1, ADRA1B, AFF2, AGFG2, AGPAT3, AGPAT4, AHI1, AHR, AKAP13, AKR1D1,
ALKBH4, ALS2CL, ALX4, AMDHD2, ANAPC2, ANKH, ANKRD12, ANKRD34B, ANKRD52, ANXA8, ANXA8L1, AP1S3, APBA1, APOBEC3H, APOL1, APOL4, APOL6, APOOL, ARFGAP1, ARHGAP26, ARHGAP44, ARHGEF7, ASAP2, ASB10, ASB6,
ASIC4, ASPNAT, ATAD3C, ATF5, ATG2B, ATOX1, ATP11A, ATP1B4, ATP2A2, ATP5MF-PTCD1, ATP6V0A2, ATP8B2, BARHL1, BARX1, BEAN1, BIVM, BLOC1S6, BMPR2, BRF1, BSG, BTBD7, C12orf43, C2orf72, C3orf62, CABP4,
CABP7, CACNG8, CACUL1, CAMK1D, CAPN12, CAPN5, CASK, CASZ1, CATSPER2, CAVIN4, CBARP, CBFA2T2, CBX2, CBX6, CCBE1, CCDC125, CCDC13, CCDC140, CCDC85C, CCDC9B, CCNP, CD96, CDAN1, CDH23, CDHR3,
CDK10, CDKN1C, CDRT4, CDS2, CDT1, CEBPD, CELF5, CENPN, CEP135, CEP170B, CEP19, CERK, CES3, CFAP44, CFLAR, CHLSN, CHRNA2, CHRNB4, CHST3, CHST5, CHST6, CHURC1, CIC, CKS1B, CLCN3,
CLDN23, CLDN4, CLDN5, CLEC14A, CLN8, CLSTN1, CMBL, CNGB1, CNN1, COQ7, COXFA4L2, CPLX4, CREB1, CROT, CRTAP, CRTC1, CRX, CSAD, CSNK1D, CTDSPL, CTNS, CTSA, CXCL12, CYB561D1, CYP20A1,
CYP21A2, CYP27C1, CYP3A4, CYS1, D2HGDH, DBN1, DBT, DDA1, DDX55, DENND2B, DENND5B, DEPTOR, DGKQ, DGKZ, DHTKD1, DIP2A, DLGAP3, DMPK, DNAJB2, DNAJB7, DNAJC18, DNPEP, DNTTIP1, DOC2A, DPF1,
DPP6, DPP9, DPPA5, DPYSL5, DSEL, DUSP16, E2F1, EFHD2, EMP2, ENDOU, ENGASE, ENHO, ENTREP2, EPN3, ERCC4, ESYT2, ETS1, ETV6, EYA3, FAAP24, FAHD1, FAM161A, FAM20B, FAM217B, FAM219A,
FBXL13, FBXO41, FFAR2, FGF2, FIBCD1, FIGNL2, FMOD, FOXI2, FOXN4, FOXO1, FSTL3, FUT6, GAB1, GALNT4, GALNT6, GARRE1, GAS7, GATD1, GFAP, GFPT1, GFRA2, GINS4, GIT1, GJB3, GLG1,
GLP1R, GMEB1, GNAZ, GNPNAT1, GOLGA3, GPR146, GPX1, GRB2, GREB1, GRIN2D, GRIPAP1, GTSE1, GUCA1B, H2BC21, HAP1, HAS3, HAUS3, HEATR5A, HECA, HERPUD2, HES2, HINT3, HK3, HM13, HOXD11,
HSD17B14, HSPB6, IBA57, ICE2, IDS, IER5L, IFNAR1, IL15RA, INAFM1, IP6K2, IQCC, IRAK1, IRF4, IRGQ, ISY1-RAB43, ITFG2, ITGB2, ITPKB, JHY, JRK, KAZN, KCMF1, KCNA7, KCNH6, KCNJ9,
KCTD2, KCTD5, KDELR1, KDM6B, KEAP1, KIAA0232, KIAA0319L, KIAA0930, KIF13B, KIF1C, KIF3B, KIRREL3, KLF13, KLF16, KMT2D, KMT5C, KRT6B, KRT80, KSR2, LAMC2, LDLRAD4, LEP, LFNG, LHFPL3, LHX1,
LIF, LILRB3, LIN28A, LINC02693, LINC02914, LITAF, LIX1, LMNB2, LNX1, LPP, LRCH4, LRG1, LRP8, LRPAP1, LRRC2, LRRC27, LSS, MACC1, MAFG, MANBAL, MAP2K7, MAPRE3, MARK2, MBD3, MBTPS2,
MCHR1, MCHR2, MEAK7, MECP2, MED22, MED26, MED29, MEGF9, METTL2A, MGRN1, MICAL3, MIMS2, MLC1, MMP24, MN1, MOB3B, MOG, MOSPD2, MPIG6B, MPRIP, MRI1, MRPL57, MRPS23, MSC, MTDH,
MTG1, MTHFR, MTMR12, MTMR9, MTR, MTRNR2L5, MX1, MYADML2, MYO3B, MYOZ3, NACC1, NANOS1, NAPEPLD, NATD1, NBR1, NCAN, NDOR1, NDST1, NDST3, NDUFAF7, NEDD4L, NFASC, NFIX, NOL12, NOS1AP,
NPHS1, NSD1, NSD2, NSL1, NSMF, NTN1, NUDT1, NXN, OAZ1, OLIG2, OPA3, ORAI2, OSBP2, OXER1, P3H4, PAG1, PARVA, PATJ, PCDH19, PCLAF, PDK3, PDXK, PELI2, PEX2, PGM2L1,
PGP, PHETA1, PHF21B, PIGX, PIPOX, PIWIL2, PKNOX1, PLEKHF1, PLEKHG2, PLEKHG4B, PLIN3, PLXDC1, PMEPA1, POC1B-GALNT4, POLE, POLH, POLR2E, POMT2, PPARA, PPARGC1B, PPM1B, PPP1R8, PPP3R1, PRAMEF18, PRAMEF19,
PRCD, PRDM16, PRELP, PRKAA2, PRKAR1B, PRKCA, PRR11, PSMB2, PSMC2, PTCD1, PTCD3, PTGDR2, PTPN2, PTPRN2, PTPRS, PUS7, PXMP4, RAB18, RAB40C, RAB43, RAC1, RAI1, RAP1GAP, RASL10A, RASL10B,
RASSF6, RAX2, RBL1, RBSN, REPS2, RET, RETREG3, RFLNA, RGL1, RGS10, RHCG, RHOB, RHPN1, RINL, RIOK3, RNASEH2A, RNF19A, RPS6KB2, RPTOR, RRP7A, RSPH1, RTF1, RUBCN, SAMHD1, SAPCD2,
SAR1A, SAV1, SBK1, SBNO1, SCN4A, SCNN1A, SCRN1, SDF4, SDHC, SEC14L2, SEMA5A, SEMA6C, SEMA7A, SEPTIN14, SERTAD3, SFRP1, SHANK2, SHISA7, SIX2, SLC11A1, SLC12A5, SLC12A6, SLC22A23, SLC23A1, SLC24A3,
SLC24A4, SLC25A23, SLC2A1, SLC35C1, SLC43A2, SLC4A4, SLC60A2, SLC66A1, SLC6A6, SMC1A, SMC4, SMIM3, SMU1, SMURF1, SMYD4, SNED1, SNTB2, SORBS1, SOX1, SOX12, SOX14, SP7, SPATA2L, SPEF1, SPN,
SPRED2, SPRYD3, SPSB1, SPTY2D1, SRCIN1, SSTR1, ST8SIA4, STC2, STEEP1, STK35, STK40, STRN4, STUM, STX16, STX3, SUPT6H, SYNE2, SYNJ2BP, SYNPO2, SYNRG, SYT12, SYT7, TADA3, TAF5L, TAF8,
TAFA5, TAMALIN, TAOK1, TASL, TBC1D13, TBC1D3, TBC1D3H, TBXAS1, TCEANC2, TCTA, TEC, TENT5C, TFDP2, TGFB1I1, THAP6, THUMPD2, TIA1, TIMM22, TIMP2, TIPE1, TLR6, TM4SF5, TMEM179, TMEM203, TMEM222,
TMEM25, TMEM44, TMEM45B, TMOD3, TNFRSF9, TNK2, TNNC2, TNRC18, TNRC6B, TOLLIP, TOP3A, TOP6BL, TOR1AIP2, TOR4A, TP73, TPM3, TPPP, TRIM10, TRPM6, TRPS1, TSPAN17, TSPAN4, TSR2, TSSK6, TTF1,
TVP23C-CDRT4, UBE2A, UBN1, UBN2, UBXN2A, UGGT1, UNKL, UPF1, UQCRB, UROC1, USH1G, USP46, UST, UVRAG, VAMP3, VAPB, VCAM1, VCF1, VGLL4, VOPP1, VPS37B, VPS53, VSIG8, VSTM4, WDR7,
WDR82, YAF2, YPEL1, ZBTB44, ZBTB46, ZDHHC3, ZEB2, ZNF17, ZNF264, ZNF276, ZNF282, ZNF320, ZNF324, ZNF418, ZNF431, ZNF491, ZNF512B, ZNF527, ZNF544, ZNF557, ZNF581, ZNF592, ZNF625, ZNF655, ZNF662,
ZNF696, ZNF708, ZNF740, ZNF747, ZNF750, ZNF787, ZNF793, ZNF835, ZNRF1
